Organism: Aspergillus nidulans FGSC A4
Source: Gene Ontology annotations
Aspect: molecular function
Evidence codes: IBA biological aspect of ancestor; IEA electronic annotation

Genes annotated directly (1):
- hcsA: enables, IBA; IEA

GO term: homocitrate synthase activity
Catalysis of the reaction: 2-oxoglutarate + acetyl-CoA + H2O = CoA + H+ + homocitrate.
Identifier: GO:0004410
Parent terms: is a acyltransferase activity, acyl groups converted into alkyl on transfer
